Organism: Danio rerio
Source: Gene Ontology annotations
Aspect: biological process
Evidence codes: IBA biological aspect of ancestor; IEA electronic annotation; ISS sequence or structural similarity

Genes annotated directly (8):
- slc25a24 (solute carrier family 25 member 24): involved in, ISS
- rasa4 (RAS p21 protein activator 4): involved in, IEA
- cpne3 (copine 3): involved in, IBA; IEA
- cpne1 (copine I): involved in, IBA; IEA
- cpne2 (copine 2): involved in, IEA
- adgrv1 (adhesion G protein-coupled receptor V1): acts upstream of or within, ISS | involved in, IBA
- rasal1a (RAS protein activator like 1a (GAP1 like)): involved in, IEA
- pkd2 (polycystic kidney disease 2): involved in, ISS

Genes annotated directly: involved in, IBA (4):
- cpne4b (copine 4b)
- cpne5b (copine 5b)
- cpne7 (copine 7)
- cpne8 (copine 8)

GO term: cellular response to calcium ion
Any process that results in a change in state or activity of a cell (in terms of movement, secretion, enzyme production, gene expression, etc.) as a result of a calcium ion stimulus.
Identifier: GO:0071277
Synonyms: cellular response to Ca2+ ion
Parent terms: is a response to calcium ion; is a cellular response to metal ion
